Organism: Homo sapiens
Source: ChEA3, GTEx co-expression library
Content: the 300 genes whose expression follows the factor's most closely across GTEx samples

Co-expressed genes (300):
ZNF616 PPIAP46 CIMIP2B FDX1 SCARB1 CYP11B1 LINC01502 HOXA5 SLC8B1 RXFP3 LINC00473 CYP17A1-AS1 CYP11A1 MOB4 ALAS1 CYP21A2 KLHDC8B CYP21A1P MC2R SCAP ZNF275 ZNF141 SOAT1 KCNK3 LINC01807
LINC02363 MAP3K15 QPCT PABPN1L PYY2 NR5A1 SLC16A9 C2CD2 HSD3B2 CLRN1 STAR SNORA59B DUSP16 INAFM1 LDLR EOLA2 MGARP RBBP7 PARP16 PORCN SH3BP5 LINC02691 ERN1 GSTA4 FDXR
ALKAL2 WHR1 HELQ SIAH2 MED12 IFITM10 PCED1B ASB4 SLC47A1 EOLA1 AS3MT MRPL49 JAZF1 AKR1B1 TMEM138 CYP17A1 SLC23A2 TBX3 SDF2 L3MBTL3 GSTA3 CYP11B2 CELA1 SGSH BST2
NPC1 PHF10 ECE1 INTS4 ST3GAL4 MTRNR2L5 LRMDA TINF2 CYB5B NDEL1 TVP23C RARRES2 LINC00887 C1QTNF1-AS1 MAML1 FOSL2 HOTAIRM1 ZNF641 ARMCX6 SEMA6A-AS1 HDAC3 NAT9 DHCR24 SLC10A3 AMHR2
ZNF75D ZNF284 LINC01814 IRF2 ZNF136 MCOLN3 ZBTB21 HS1BP3 CILK1 MVB12A WHRN LRRC58 PMS2P3 CREBL2 CCDC134 BIN3 POR CPNE1 SCPEP1 MAP3K5 SH3BP5-AS1 GML TRMT10B MED17 ZNF581
CCN3 CYP2W1 HSPE1 ARHGAP35 UXT HDAC7 SLC71A3P GBP2 ERI3 CCDC174 PLEK2 ZNF630 ZNF503-AS2 ABCF3 ZNF841 HSPD1 NRK PHF11 BTN2A1 RNASEL LEMD1-AS1 GNS HDAC8 MICA CASP9
COX19 ZNF331 LINC01588 PRKD3 RUFY1 MR1 ARHGEF40 STAT6 MED15 NIT1 YWHAE ASB16-AS1 USP48 PABPC5 ADORA1 PVT1 GMPR2 PLP2 LITATS1 TRIM4 STAT5B HLA-F-AS1 PABIR3 PCIF1 HPS3
ELP1 LRRC57 KHNYN RAB9A ZNF765 NAP1L4 USP35 HDAC11 ZNF503 DCLRE1C ASRGL1 MANBA TMEM218 ZNF263 LINC01778 TXLNG SYF2 BTN2A3P ZNF410 ZNF230 ALDH3A2 DDB2 PLAGL1 MIER1 ZNF280A
MAPK7 INTS9 CCND3 RARS2 DVL2 IQCK TRNAU1AP GASK1B-AS1 TM7SF2 LONP1 ABCB1 ZNF701 MED22 CTSA BTN2A2 TRMT112 LINC00115 ZNF564 PCNX1 DNAJC17 DEXI PELO MAML3 MRAP KCNJ5
SIRT1 MED30 GATA6 RAB20 AGPAT3 GASK1B TSEN34 TMEM187 HAUS4 JADE2 ZNF665 CDPF1 SLC25A33 WWC3 GPRC6A LSP1 CACTIN-AS1 PDGFD DLK1 GIT1 BLOC1S5 RNF157 PRR14 MITD1 SPSB3
PLCH1 EVI5L ZNF224 WDSUB1 VAT1 TIRAP LDAH SP100 TDG ZNF852 NKAP ZNF571 PSME1 ARNT ANKRA2 GRAMD1B LINC00908 ZKSCAN3 LTA4H THAP3 GHDC MCM9 ZNF234 PPCDC CCDC92
TRADD METTL25 RBM43 NADK TRAPPC11 TRAF6 SEMA6A SPTSSA EVX1 RMDN2 MTMR8 PBX3 TRIP4 FAS GTF2B PRMT9 SERP2 C16orf46 ZNF160 AP5Z1 ZNF460 TRIM38 COMMD6 STX4 DMAP1

Transcription factor: ZNF836 (zinc finger protein 836)
